# 5-oxoprolinase (ATP-hydrolyzing) activity

Organism: Caenorhabditis elegans
Source: Gene Ontology annotations
Aspect: molecular function
Evidence codes: IBA biological aspect of ancestor

Catalysis of the reaction: 5-oxo-L-proline + ATP + 2 H2O = L-glutamate + ADP + 2 H+ + phosphate.

Genes annotated directly (1):
- Y38F2AR.12 (5-oxoprolinase;Hydantoinase B/oxoprolinase domain-containing protein): enables, IBA

Identifier: GO:0017168
Parent terms: is a hydrolase activity, acting on carbon-nitrogen (but not peptide) bonds, in cyclic amides
